Organism: Mus musculus
Source: MSigDB 2026.2.Mm, BioCarta pathways

Members (10):
- Btg1 (BTG anti-proliferation factor 1)
- Btg2 (BTG anti-proliferation factor 2)
- Ccnd1 (cyclin D1)
- Chaf1a (chromatin assembly factor 1, subunit A)
- Fgf1 (fibroblast growth factor 1)
- Hoxb9 (homeobox B9)
- Ngf (nerve growth factor)
- Prmt1 (protein arginine N-methyltransferase 1)
- Rb1 (RB transcriptional corepressor 1)
- Trp53 (transformation related protein 53)

Gene set: BIOCARTA_BTG2_PATHWAY
BTG family proteins and cell cycle regulation
